GO term: hexosaminidase activity
Species: Canis lupus familiaris
Database: Gene Ontology annotations
Description: Catalysis of the cleavage of hexosamine or N-acetylhexosamine residues (e.g. N-acetylglucosamine) residues from gangliosides or other glycoside oligosaccharides.
Identifier: GO:0015929
Parent terms: is a hydrolase activity, hydrolyzing O-glycosyl compounds
Child terms with annotated genes: hyalurononglucosaminidase activity (6); alpha-N-acetylglucosaminidase activity (1); beta-N-acetylhexosaminidase activity (5); alpha-N-acetylgalactosaminidase activity (1); endogalactosaminidase activity (1)
Aspect: molecular function
Evidence codes: IBA biological aspect of ancestor; IEA electronic annotation

Genes annotated directly (3):
- HEXD (hexosaminidase D): enables, IEA; IBA
- HEXB (hexosaminidase subunit beta): enables, IEA
- OGA (O-GlcNAcase): enables, IBA; IEA

Further genes annotated to more specific terms (10):
- HYAL4 (hyaluronidase 4)
- HYAL1 (hyaluronidase 1)
- NAGLU (N-acetyl-alpha-glucosaminidase)
- CEMIP (cell migration inducing hyaluronidase 1)
- NAGA (alpha-N-acetylgalactosaminidase)
- GM2A (ganglioside GM2 activator)
- HYAL6 (hyaluronidase 6)
- CEMIP2 (cell migration inducing hyaluronidase 2)
- HEXA (hexosaminidase subunit alpha)
- SPAM1 (sperm adhesion molecule 1)
